GO term: Ssh1 translocon complex
Species: Homo sapiens
Database: Gene Ontology annotations
Description: A translocon complex that contains a core heterotrimer of alpha, beta and gamma subunits, and may contain additional proteins (translocon-associated proteins or TRAPs); in budding yeast the core proteins are Ssh1p, Sbh2p, and Sss1p. The Ssh1 translocon complex is involved in the cotranslational pathway of protein transport across the ER membrane, and recognizes proteins bearing strongly hydrophobic signal sequences.
Identifier: GO:0071261
Parent terms: is a translocon complex
Aspect: cellular component
Evidence codes: IBA biological aspect of ancestor

Genes annotated directly (1):
- SEC61G (SEC61 translocon subunit gamma): part of, IBA
